hsa-miR-338-3p
Homo sapiens, Harmonizome dataset TargetScan Predicted Conserved microRNA Targets

Link: http://www.targetscan.org/cgi-bin/targetscan/vert_70/targetscan.cgi?mirg=hsa-miR-338-3p
Set type: microRNA
Association: target gene-microRNA associations predicted using conserved miRNA seed sequences
Measurement: association by computational motif search

Genes (306):
MTUS1, LGALSL, ZBTB10, SLC35F5, CEP20, MYT1L, PIP5KL1, NTPCR, CHTOP, B4GALT7, DGKB, CELSR2, WNK4, ARMCX3, TPH2, ZNF215, SYN2, TIMP2, DCAF12, DIPK1A, ZBTB18, TNFRSF1B, PVALB, LARP4, KCNA4,
TIA1, CNP, MACROD2, CCDC126, ICOS, IPO9, WAPL, STYX, SLC35G1, MBD1, SEC61A2, CADM2, TERF2, CHL1, ARHGEF10L, PI4K2B, TNRC6B, TAF1, GGCX, AZI2, SNAP29, NNT, SDCBP2, PLA2G3, RAB14,
VAPB, DES, NOL4, MSL2, GTPBP2, CEMIP, ARGLU1, ABL2, TBC1D8, NONO, SREK1IP1, MAFB, NUFIP2, PELI3, HMOX2, USF1, RNF114, POLR3A, THSD7A, ZBTB43, HEXIM1, TBC1D15, ESYT2, TFEC, FGF9,
HUNK, SPHK2, ZFHX4, FRS2, VAMP2, AP4E1, MECOM, SV2A, TNN, FTSJ1, PCBP1, NRP1, PYGB, TRIM33, ARPC1B, KCNMA1, NDFIP1, CBFB, FGD1, COL1A1, NHSL1, MAP1A, AKAP12, NFATC1, ZBTB5,
VSIR, RGS6, NOVA1, ARL5A, GPT2, LRTOMT, MEF2C, MLIP, UBFD1, BRD3, CPEB3, FKBP1A, ADGRA2, HSPA12A, TGOLN2, HNRNPA2B1, MORF4L2, ETS1, RGS7BP, EIF2S1, FGFR2, PRDM15, UBE2Q1, TP63, MORF4L1,
MNX1, RAPH1, TPM4, PANK1, KDR, PLXNB3, CH25H, SALL1, LRRC7, EYA3, MAP6, RBMS3, PDIK1L, YBX3, PPP4R1, C17orf75, LRRC59, CDV3, SLC30A4, EN1, N4BP2L1, CAMTA1, NFIA, SLC30A7, EFNA5,
SRSF2, BNIP5, SNX30, PTPN21, ATP10D, HELZ, HOXA3, ADAM17, SNX18, ZDHHC18, SOX6, ELAPOR1, DVL3, JPT1, SS18L1, SUSD6, HHAT, TMEM33, IREB2, CACNB4, ADAMTS6, UBE2G1, FBXO30, BAMBI, MAF,
SULT4A1, IRS2, YRDC, CAV1, UPK1B, CAMK2A, AAK1, PTGR3, ZFAND3, RBBP5, ZNF652, RCSD1, SF3A3, ZDHHC21, ARHGAP32, MYCBP2, COPS2, SLCO3A1, ARHGAP42, TANC2, PKNOX1, VAMP3, LMO3, TANC1, DAB2IP,
PRKCG, PIRT, WWTR1, EIF4E3, TSPYL1, ANAPC11, PPP1R3F, ERC1, LUC7L2, TSHZ2, USP7, SLC71A2, RRM1, FBXW7, HIVEP2, KRT77, NHS, GGA1, ATXN7L1, TTL, TMPRSS2, ATXN7L3B, BSN, MAP3K3, SP6,
RUNX2, MARCHF3, OSBPL3, PPP1CB, ARK2N, TEX19, BCL2L15, HAPLN1, ATG9A, INPP5B, RASAL1, AMOTL2, PCGF3, PAPPA, DUOX1, ACTR2, SRGAP3, DCUN1D3, TPM3, ADAMTS18, CBL, PRRC2C, PPP1R1A, TXLNA, CAMK2G,
ATP6V1C2, FAM135B, ADAMTS15, SEMA6A, SPTSSB, TLN2, RPH3A, TMEM255A, SERINC5, PLD3, F11R, SOX4, GRIN1, TACC1, SCN4A, LRCH4, GTPBP3, SEPSECS, ATXN7L3, WNK1, CAPN5, TMEM229B, NXPH3, TBC1D25, MAP3K2,
SLAIN2, ZBTB7B, GNG12, ZBTB39, KIAA1549L, TULP4, C16orf54, SH3PXD2A, JDP2, CNOT6, RLIM, MACC1, TET3, TRIM67, PTPRT, GNL1, TENT4B, NDOR1, KCTD7, SFXN5, FBXO33, KMT2D, ANKRD52, THSD4, RTL6,
BBX, GALNT10, FBXO32, TRAF3, DLG2, PEAK1
